microRNA set: positive regulation of DNA replication
Species: Homo sapiens
Database: miEAA, miRPathDB GO Biological process mature

microRNAs (9):
- hsa-miR-101-3p
- hsa-miR-1199-3p
- hsa-miR-1296-5p
- hsa-miR-133b
- hsa-miR-146a-5p
- hsa-miR-200c-3p
- hsa-miR-29a-3p
- hsa-miR-30a-5p
- hsa-miR-574-3p
